Granulomatous Disease, Chronic_Blood neutrophil_GSE935
Homo sapiens, Harmonizome dataset GEO Signatures of Differentially Expressed Genes for Diseases

Study: GSE935
Link: http://www.ncbi.nlm.nih.gov/geo/query/acc.cgi?acc=GSE935
Set type: disease perturbation
Association: gene-disease associations by differential expression of gene following disease perturbation
Measurement: gene expression by microarray

Increased expression (300):
CLDN4, TGFBRAP1, SAT1, ARHGAP4, CLCN1, MCF2L, PIGC, SLC38A3, SERPINA1, CTSZ, SYDE1, SSR2, SMG6, HLA-A, LTA, KLK13, HPN, HLA-E, CDK13, PLTP, FLOT1, CALCA, B2M, ADGRL2, SAG,
MYL12A, SDHC, PTGER3, ACTG1, CAPN5, LAD1, HABP2, MPZ, TERT, PARP3, SNUPN, CTSK, ARID1A, PLAGL1, ZNF593, HLA-F, RAC2, AKR1B1, CDK5, LYPLA2, ACTB, FLT3LG, PRCP, SCNN1D, CDH4,
GMDS, CLIC1, NCKAP1L, NTSR1, CTRC, FCGR3A, ECE2, CEBPB, RAB3A, RMND5B, ETHE1, DLGAP4, MRPL12, LCP1, COL9A1, ALOX15B, UTF1, PVALB, KAT2A, FTL, MRPS12, TYMP, DPF1, CACNA1D, CAPZA1,
ARFGEF1, S100A11, LST1, RAC3, EPHA7, MRPL28, GLUL, RAD54L2, OPLAH, CSDC2, IFITM1, TYROBP, CHMP1A, SLA, FUT6, TOR1A, DNAJC4, TMSB4X, HYAL1, DMWD, LYZ, S100A9, MFAP3, NREP, SLC10A3,
CALCR, MADCAM1, ABCA1, RGS2, CACNA1B, OGFR, TNFSF9, ADAM8, TGOLN2, ADRA2A, MASP2, GAMT, CDX1, OAZ1, KRT17, SPOUT1, ACAA1, LAPTM5, CKB, MYBPC1, STARD3, ZMYM4, FMNL1, HIC1, MBTPS1,
MTTP, PRM1, NAGPA, CASP10, S100A8, PRAMEF12, SCGB1D2, ELN, TNFRSF1A, AGPS, CD96, MB, PTPN3, GPAA1, OAZ3, DBI, EBF1, TNFRSF13B, MPDU1, IL10RB, MMP14, NEDD8, PDAP1, ANK1, PLA2G10,
CST2, KCNH1, CREBBP, AIM2, GNG5, RHOA, HMGB2, TRPM2, CHPF, PKMYT1, NOTCH2, JTB, MYO7A, STX1A, MAPKAP1, HMGN2, SLC22A5, QPRT, TPPP, CHRNA1, ELF5, POLR1HASP, WASL, TMED1, SULT1A1,
IER2, GFRA3, ATP1A4, PRKCD, SAMD14, NAALADL1, SMA4, NDUFA2, P2RX5, SLC6A12, TEX28, IQCK, VENTX, ATF6B, FOXM1, TGM4, MAP2K2, LIG3, HNF4A, COL6A1, HCRTR1, PTPRH, MAST2, EHMT2, TRIOBP,
MUC1, NT5E, HADHB, BMI1, ATP1A3, EPRS1, RPS6KA4, SYT2, FOXN1, AURKB, PDCD2, TBX6, RPL3L, ICOSLG, SMPDL3B, MYH7, EIF6, DKFZP434A062, CRTC1, ABCC10, THBS1, RPS9, NQO2, AGPAT2, CELP,
RORC, SLC15A1, ARPC2, C6orf120, PPL, NMBR, KRT8, PLCG1, GCK, MMP17, ARSD, OPN1SW, CD5L, DHX30, MT1B, TCF15, LFNG, THEMIS2, PCDHA3, CPT1B, KCNJ6, TNK2, ABHD14A, ASIC3, ARG2,
PTPRS, SLC7A2, P2RX1, SOX3, SLC49A3, HRAS, MAN1A1, PKLR, NDUFB1, GRIN2D, CCDC85B, MYL12B, CYBA, KDM5A, OR2F2, MAPK8IP2, ITM2B, MAEA, TOX3, GABRE, HSPA4, SLCO2A1, BCL2L1, STK11, DAO,
FOXC2, WNT8B, MET, DRG2, SLPI, CYC1, VPS35L, ADRB3, LOC728093, CSPG4, TADA2A, SCRIB, CACNA1F, HLA-DMA, RGS19, LBR, UBC, COL1A2, SSNA1, NDUFV2, GAPDH, GGT5, CORO1A, CARD8, LMAN2

Decreased expression (300):
KDELR1, POGZ, CPSF4, UBE2I, CHI3L1, TRA2A, N4BP2L1, MAN2C1, PRPF8, PSMD2, FNBP4, RAN, TAF5, IL13RA1, GNG7, SDR39U1, NONO, BTD, CPNE1, YTHDC1, SF3A1, ARHGEF7, IDS, BNIP3L, PRRC2C,
BUB3, IST1, CTBP1, SKIC2, AHCYL1, AKAP17A, SMG7, PLXNB2, HACD2, RNPS1, UBXN7, ZNF91, TUG1, GLG1, BRD4, METAP1, SLC31A2, ASNS, ING3, EWSR1, KHDRBS1, CDKL5, SRD5A1, ANXA11, IKBKG,
MAPRE3, AQP2, TULP3, TAF2, KLF5, ZNHIT3, POLR2A, PRPF3, PRCC, PPP2R2A, SRSF6, GSTP1, EEF1A2, RAB6A, SON, EI24, U2AF2, STAU1, SRSF7, TAX1BP1, HIPK3, VAMP2, PABPN1, MACIR, TAF7,
CTBS, ATP5MC1, RXRB, RBM5, MRE11, HIPK1, MMP25, ZNF266, FAAH, SPATA2, TOX4, PUM2, CCNI, B4GALT3, BTNL3, RLF, PUF60, ABAT, ADGRE2, DDX39B, PCBP2, GTF3C1, CASC3, KAT6A, MCRS1,
PRKRA, SRSF10, KDM5C, TRIM37, TYK2, DLG5, CDKN1B, MPHOSPH10, NUP153, RPL11, SAFB2, SERINC5, JRK, ENSA, EEF1D, PYGB, EIF4B, LIG4, PRPS2, PTBP3, NAP1L4, TRAPPC2B, ATP6V1A, GSPT1, DHX9,
TXLNA, CHERP, BAZ2B, AP2B1, ZMYM2, MFAP1, RAD1, MAP3K11, CDK5R2, USP19, CDC34, HNRNPH3, ALDH1A1, NSD2, SNW1, PMS2P3, EP400, DNAJC9, FPR2, ARF3, COPE, ACTL6A, RSRC2, PIGB, FBXO46,
MBD2, APOA2, RPS13, MAZ, DYNC1H1, SKI, NUP62, DNAJB6, PSMC3, RPS6KA3, SLC25A6, ABCA3, ENTPD4, FAM168B, ATP5F1A, MXRA7, PIAS1, DENND3, HNRNPR, SEC23IP, PRPH, GOSR1, TCF25, UBXN4, SMURF2,
IP6K1, GAA, NUP58, WIPF1, ZNF134, VDAC2, OSGIN2, STAT3, RUVBL2, SMC4, SRRM2, SART3, UBA2, NDST1, SNAPC5, MTMR3, RAF1, EZH1, AHCTF1, COX4I1, LSM3, CTDNEP1, ZNF200, NPHP4, NECTIN3,
PABPC1, ATM, PNISR, ZNF274, IGF2R, CFD, ARVCF, COX20, DPYSL2, DNAJB12, NGFR, SDC3, MAP4K1, CFDP1, RFC5, RPS6KB2, PPP2R5C, TEX261, PPFIA1, TNFRSF25, ZNF160, COQ7, RAB31, ZNF137P, ELF4,
UBE2B, RBM3, EED, HPRT1, SERBP1, EIF3A, ARRB2, CLPTM1, PSMD11, SMAD2, WBP4, GRB2, RPS3A, MED13, JUP, HAGH, EEF2, YBX1, NCAN, NCR3, DNPEP, MGRN1, SMARCC1, BBIP1, AHNAK,
AP1B1, PTOV1, NFYB, SPINT2, SREK1, CLTB, NISCH, SMC5, PIK3C3, PBXIP1, NUCLEOLIN, YWHAQ, KAT2B, TTF2, INTS10, TAF11, AFG3L2, POLE3, DLST, CECR7, ERCC1, HTATSF1, UBE2V2, URI1, PTBP1,
SFSWAP, ATOSB, GCDH, IL9R, YARS1, TLK2, EIF3K, CLK1, KIAA0586, KAT7, NAGA, TIAL1, IRS2, ZNF189, SRSF1, PTOV1-AS1, ILRUN, ARPP19, DGAT1, FAM50B, TSR3, CD33, SMNDC1, STAG2, SPAG1
